# gingival fibromatosis 5

Organism: Homo sapiens
Source: Rat Genome Database disease ontology annotations
Evidence codes: IAGP association of genotype and phenotype

A gingival fibromatosis that is characterized by slowly progressive fibrous enlargement of the keratinized gingival tissues and that has material basis in heterozygous mutation in the REST gene on chromosome 4q12.

Genes annotated directly (1):
- REST (RE1 silencing transcription factor): IAGP from ClinVar; IAGP from ClinVar PMID:25741868; IAGP from ClinVar PMID:28492532; 2 more | susceptibility, IAGP from OMIM

Identifier: DOID:0080280
Synonyms: GGF5; GINGF5; hereditary gingival fibromatosis 5; HGF5
Parent terms: is a autosomal dominant disease; is a gingival fibromatosis
